Organism: Drosophila melanogaster
Source: FlyEnrichr library GO Biological Process 2018
Set type: genes annotated to a Gene Ontology biological process

Genes (16):
- Dsor1 (Downstream of raf1)
- step (steppke)
- Gadd45 (Growth arrest and DNA damage-inducible 45)
- mbt (mushroom bodies tiny)
- Ask1 (Apoptotic signal-regulating kinase 1)
- msn (misshapen)
- ato (atonal)
- lic (licorne)
- bnl (branchless)
- btl (breathless)
- Mkk4 (MAP kinase kinase 4)
- Rab3-GEF (Rab3 GDP-GTP exchange factor)
- Alk (Anaplastic lymphoma kinase)
- hep (hemipterous)
- Tao (Tao)
- Sumo (Small ubiquitin like modifier)

Gene list: positive regulation of MAP kinase activity (GO:0043406)
